Pathway: Cilostazol Action Pathway
Species: Homo sapiens
Database: SMPDB, Enrichment Map gene sets
Identifier: SMP0000263

Genes (4):
CYP2C19, CYP3A4, CYP3A5, PDE4D
